Organism: Homo sapiens
Source: miEAA, GO Annotations indirect mature

microRNAs (77):
hsa-miR-506-3p, hsa-miR-2682-5p, hsa-miR-34c-5p, hsa-miR-658, hsa-miR-19a-3p, hsa-miR-130b-3p, hsa-miR-433-5p, hsa-miR-4295, hsa-miR-6770-5p, hsa-miR-940, hsa-miR-424-3p, hsa-miR-519c-3p, hsa-miR-130a-3p, hsa-miR-4328, hsa-miR-519a-3p, hsa-miR-7112-3p, hsa-miR-4768-3p, hsa-miR-507, hsa-miR-454-3p, hsa-miR-3919, hsa-miR-1910-3p, hsa-miR-3918, hsa-miR-1912-3p, hsa-miR-301a-3p, hsa-miR-449c-5p,
hsa-miR-19a-5p, hsa-miR-6893-5p, hsa-miR-19b-1-5p, hsa-miR-3714, hsa-miR-553, hsa-miR-4711-5p, hsa-miR-6511a-5p, hsa-miR-548t-5p, hsa-miR-106b-5p, hsa-miR-3680-3p, hsa-miR-1295b-5p, hsa-miR-93-5p, hsa-miR-548az-5p, hsa-miR-20b-5p, hsa-miR-3197, hsa-miR-6765-5p, hsa-miR-219b-3p, hsa-miR-1253, hsa-miR-106a-5p, hsa-miR-6758-5p, hsa-miR-1827, hsa-miR-4685-5p, hsa-miR-301b-3p, hsa-miR-34a-5p, hsa-miR-19b-2-5p,
hsa-miR-302f, hsa-miR-520a-5p, hsa-miR-449b-5p, hsa-miR-6856-5p, hsa-miR-557, hsa-miR-25-5p, hsa-miR-34b-5p, hsa-miR-519b-3p, hsa-miR-153-5p, hsa-miR-17-5p, hsa-miR-6808-5p, hsa-miR-20a-5p, hsa-miR-449a, hsa-miR-526b-3p, hsa-miR-3910, hsa-miR-198, hsa-miR-6089, hsa-miR-4316, hsa-miR-4649-3p, hsa-miR-19b-3p, hsa-miR-525-5p, hsa-miR-3666, hsa-miR-6837-5p, hsa-miR-124-3p, hsa-miR-4722-5p,
hsa-miR-519d-3p, hsa-miR-450b-5p

microRNA set: negative regulation of endocytic recycling (GO:2001136)
